Organism: Sus scrofa
Source: Gene Ontology annotations
Aspect: biological process
Evidence codes: IEA electronic annotation

Genes annotated directly: involved in, IEA (5):
CD274, LAPTM5, PRKAR1A, RC3H1, SCRIB

GO term: negative regulation of activated T cell proliferation
Any process that stops, prevents or reduces the rate or extent of activated T cell proliferation.
Identifier: GO:0046007
Synonyms: down regulation of activated T cell proliferation; down-regulation of activated T cell proliferation; downregulation of activated T cell proliferation; negative regulation of activated T lymphocyte proliferation; negative regulation of activated T-cell proliferation; negative regulation of activated T-lymphocyte proliferation
Parent terms: is a negative regulation of T cell proliferation; is a regulation of activated T cell proliferation
Regulates: negatively regulates activated T cell proliferation
